GO term: pulmonary valve formation
Species: Sus scrofa
Database: Gene Ontology annotations
Description: The developmental process pertaining to the initial formation of the pulmonary valve from unspecified parts. This process begins with the specific processes that contribute to the appearance of the discrete structure and ends when the structural rudiment is recognizable.
Identifier: GO:0003193
Parent terms: is a heart valve formation; part of pulmonary valve morphogenesis
Aspect: biological process
Evidence codes: IEA electronic annotation

Genes annotated directly (2):
- GJA5 (gap junction protein alpha 5): involved in, IEA
- TBX20 (T-box transcription factor 20): involved in, IEA
